# microcephaly

Organism: Homo sapiens
Source: GenCC gene-disease validity submissions

Genes (9):
- AKT3 (AKT serine/threonine kinase 3): limited (autosomal dominant, ClinGen) PMID:15713641 PMID:28442992
- TEDC1 (tubulin epsilon and delta complex 1): limited (autosomal recessive, Ambry Genetics)
- EOMES (eomesodermin): limited (autosomal recessive, PanelApp Australia) PMID:17353897
- NR2E1 (nuclear receptor subfamily 2 group E member 1): limited (autosomal dominant, Ambry Genetics)
- LMNB1 (lamin B1): strong (autosomal dominant, Franklin by Genoox) PMID:32910914 PMID:33033404
- TTI1 (TELO2 interacting protein 1): limited (autosomal recessive, Ambry Genetics)
- LMNB2 (lamin B2): moderate (autosomal dominant, Franklin by Genoox) PMID:33033404
- SPDL1 (spindle apparatus coiled-coil protein 1): limited (autosomal recessive, Ambry Genetics)
- MSI1 (musashi RNA binding protein 1): limited (autosomal recessive, G2P) PMID:28572454

Identifier: MONDO:0001149
